agammaglobulinemia 8, autosomal dominant
Homo sapiens, GenCC gene-disease validity submissions

Identifier: MONDO:0014840

Genes (1):
- TCF3 (transcription factor 3): strong (autosomal recessive, Labcorp Genetics (formerly Invitae)) PMID:8001124 PMID:8001125; strong (autosomal dominant, Labcorp Genetics (formerly Invitae)) PMID:21693761 PMID:24216514; moderate (autosomal dominant, PanelApp Australia) PMID:8001124 PMID:8001125
